# nucleus organization

Organism: Homo sapiens
Source: Harmonizome dataset GO Biological Process Annotations 2023
Set type: biological process
Association: gene-biological process associations from curated gene annotations
Measurement: association by literature curation

A process that is carried out at the cellular level which results in the assembly, arrangement of constituent parts, or disassembly of the nucleus. (Gene Ontology, GO_0006997)

Genes (45):
- REEP3 (receptor accessory protein 3)
- CTDNEP1 (CTD nuclear envelope phosphatase 1)
- LMNA (lamin A/C)
- DMPK (DM1 protein kinase)
- PRM2 (protamine 2)
- CHMP4C (charged multivesicular body protein 4C)
- CHMP1B (charged multivesicular body protein 1B)
- LEMD2 (LEM domain nuclear envelope protein 2)
- TMEM170A (transmembrane protein 170A)
- NUMA1 (nuclear mitotic apparatus protein 1)
- SEH1L (SEH1 like nucleoporin)
- LMNB1 (lamin B1)
- NUP35 (nucleoporin 35)
- CHMP2B (charged multivesicular body protein 2B)
- IRAG2 (inositol 1,4,5-triphosphate receptor associated 2)
- NUP133 (nucleoporin 133)
- BIN1 (bridging integrator 1)
- NUP54 (nucleoporin 54)
- PITPNB (phosphatidylinositol transfer protein beta)
- NUP155 (nucleoporin 155)
- NDC1 (NDC1 transmembrane nucleoporin)
- NUP205 (nucleoporin 205)
- CHMP6 (charged multivesicular body protein 6)
- CHMP1A (charged multivesicular body protein 1A)
- CHMP4A (charged multivesicular body protein 4A)
- WDR73 (WD repeat domain 73)
- REEP4 (receptor accessory protein 4)
- RPS19 (ribosomal protein S19)
- SYNE1 (spectrin repeat containing nuclear envelope protein 1)
- ATXN7 (ataxin 7)
- PDCD6IP (programmed cell death 6 interacting protein)
- LMNB2 (lamin B2)
- CHMP2A (charged multivesicular body protein 2A)
- CHMP3 (charged multivesicular body protein 3)
- VPS4B (vacuolar protein sorting 4 homolog B)
- NUP98 (nucleoporin 98 and 96 precursor)
- CHMP5 (charged multivesicular body protein 5)
- TPR (translocated promoter region, nuclear basket protein)
- TOR1A (torsin family 1 member A)
- USP36 (ubiquitin specific peptidase 36)
- ACTR6 (actin related protein 6)
- VPS4A (vacuolar protein sorting 4 homolog A)
- CHMP7 (charged multivesicular body protein 7)
- CEP55 (centrosomal protein 55)
- NUP93 (nucleoporin 93)

Link: http://amigo.geneontology.org/amigo/term/GO_0006997
